Multipotent Stem Cells
Mus musculus, miEAA, miRWalk Organs mature

microRNAs (2):
mmu-miR-143-3p, mmu-miR-145a-5p
